Compounds and their targets, Probes & Drugs
Organism: Homo sapiens

RO5488608: GRM2 (allosteric modulator; biochemical pActivity 8.33)
RO4988546: GRM2 (allosteric modulator; biochemical pActivity 8.45)
JNJ-46281222: GRM2 (allosteric modulator; biochemical pActivity 8.55; cellular pActivity 7.74)
MCCG: GRM2 (biochemical pActivity 4.08; cellular pActivity 4.11); GRM7 (antagonist)
L-2-aminoadipic acid: GRM2 (biochemical pActivity 4.46; cellular pActivity 4.46); BLM (biochemical pActivity 7.8)
CL-393503: GRM2 (biochemical pActivity 5.19; cellular pActivity 5.19); SMN1 (biochemical pActivity 5.0); RAB9A (biochemical pActivity 5.6)
eGlu: GRM2 (biochemical pActivity 6.42)
JNJ-46356479: GRM2 (biochemical pActivity 6.82; cellular pActivity 6.4)
VU6001966: GRM2 (biochemical pActivity 7.11)
Quinoline derivative 7: GRM2 (biochemical pActivity 7.42; cellular pActivity 7.42)
Quinoline derivative 4: GRM2 (biochemical pActivity 7.44; cellular pActivity 7.68)
PMID25435285-Compound-26: GRM2 (biochemical pActivity 7.47; cellular pActivity 7.62)
Quinoline derivative 9: GRM2 (biochemical pActivity 7.62; cellular pActivity 7.62)
Quinoline derivative 8: GRM2 (biochemical pActivity 7.68; cellular pActivity 7.68)
PD176200: GRM2 (biochemical pActivity 7.94)
PD176198: GRM2 (biochemical pActivity 8.0)
PD129291: GRM2 (biochemical pActivity 8.05; cellular pActivity 8.05)
Quinoline derivative 5: GRM2 (biochemical pActivity 8.05; cellular pActivity 8.05)
Quinoline derivative 3: GRM2 (biochemical pActivity 8.15; cellular pActivity 8.15)
PD176201: GRM2 (biochemical pActivity 8.33)
PD176203: GRM2 (biochemical pActivity 8.43)
PD176196: GRM2 (biochemical pActivity 8.96)
LY341495: GRM2 (biochemical pActivity 9.06); GRIA3 (biochemical pActivity 9.1)
ACPT-II: GRM2 (cellular pActivity 4.06)
LY2389575: GRM2 (cellular pActivity 4.77); GRM3 (allosteric modulator; biochemical pActivity 6.72; cellular pActivity 6.05)
PD241992: GRM2 (cellular pActivity 4.9)
PD217878: GRM2 (cellular pActivity 5.3)
PD217275: GRM2 (cellular pActivity 5.46)
PD129288: GRM2 (cellular pActivity 5.98)
PD170109: GRM2 (covalent; biochemical pActivity 6.78; cellular pActivity 6.76)
DECOGLURANT: GRM2 (modulator; drug target); GRM3 (modulator)
JNJ-40411813: GRM2 (positive allosteric modulator, allosteric modulator, modulator; biochemical pActivity 6.83; cellular pActivity 6.58; drug target)
compound 4 [PMID: 21105727]: GRM3 (allosteric modulator; biochemical pActivity 4.98; cellular pActivity 4.98); GRM2 (allosteric modulator; biochemical pActivity 6.05; cellular pActivity 6.05)
THCCC: GRM3 (allosteric modulator; biochemical pActivity 5.1; cellular pActivity 5.05); GRM2 (allosteric modulator; biochemical pActivity 6.02; cellular pActivity 6.02)
VU0463597: GRM3 (allosteric modulator; biochemical pActivity 6.0; cellular pActivity 5.83)
ML337: GRM3 (allosteric modulator; biochemical pActivity 6.23; cellular pActivity 6.22)
VU0650786: GRM3 (allosteric modulator; biochemical pActivity 6.4; cellular pActivity 6.41); CYP2C9 (biochemical pActivity 4.59)
Ro4491533: GRM3 (allosteric modulator; biochemical pActivity 6.6; cellular pActivity 6.57); CYP3A4 (biochemical pActivity 5.32); GRM2 (allosteric modulator; biochemical pActivity 7.85; cellular pActivity 7.19)
LY395756: GRM3 (antagonist; biochemical pActivity 6.52; cellular pActivity 5.53); GRM6 (cellular pActivity 5.12); GRM2 (agonist; biochemical pActivity 6.78; cellular pActivity 6.79)
MCCG: GRM3 (biochemical pActivity 4.17); GRM2 (biochemical pActivity 7.16)
